Gene set: Amyotrophic lateral sclerosis 1
Species: Homo sapiens
Database: Harmonizome dataset CTD Gene-Disease Associations
Description: The most common type of familial ALS caused_by mutation located_in SOD1 gene located in chromosome 21. (Human Disease Ontology, DOID_0060193)
Link: http://ctdbase.org/detail.go?type=disease&acc=MESH:C531617
Set type: disease
Association: gene-disease associations by manual literature curation
Measurement: association by literature curation

Genes (47):
OTOG, GSX2, TIAM1, GFAP, GABRA1, BSG, INA, CD68, RXRA, ANG, CASP1, JUND, CLU, LAT, CREBBP, CST3, VIM, TLE3, SHC1, SIX2, CD7, SELPLG, FGF6, SNAI1, NEFH,
WNT7A, SERPINA3, SOD1, FOS, PRPH, DCTN1, PENK, CTSD, GDI1, KIF3C, TMSB4X, BCL2L1, PDGFA, XIAP, DBX1, GRIA3, LDLR, CNTF, TNF, JAK3, CALB2, GBX2
